Gene list: Golgi trans cisterna
Species: Homo sapiens
Database: Harmonizome dataset GO Cellular Component Annotations 2023
Description: The Golgi cisterna farthest from the endoplasmic reticulum; the final processing compartment through which proteins pass before exiting the Golgi apparatus; the compartment in which N-linked protein glycosylation is completed. (Gene Ontology, GO_0000138)
Link: http://amigo.geneontology.org/amigo/term/GO:0000138
Set type: cellular component
Association: gene-cellular component associations from curated gene annotations
Measurement: association by literature curation

Genes (9):
B4GALT1, GCC1, HID1, SGMS1, ST3GAL1, TMEM59, YIPF1, YIPF2, YIPF6
